Primary Effusion Lymphoma
Homo sapiens, Enrichr library DisGeNET

Set type: genes associated with a disease
Resource: https://www.disgenet.org

Genes (152):
ABCG2, ACKR3, ADRA1A, ADRA2B, AMACR, ATN1, ATP6AP1, BCL2, BCL6, BIRC5, BRAF, BRD4, BRS3, BSG, CASP1, CASP3, CASP8, CCK, CD177, CD274, CD47, CD79B, CDC42EP1, CDK1, CDK6,
CDKN1A, CDKN1B, CDKN2A, CDKN3, CFLAR, CIB1, CLIP1, CLIP2, CNTRL, CORO1C, CRBN, CTNNB1, CTSD, CXCL12, CXCR6, DHFR, DNASE1, EBI3, EDNRA, FADD, FAM107B, FGF2, FHIT, FKBP4, GABPA,
GNE, GPR42, GSK3B, GTF2H4, H1-0, HGF, HIF1A, HLA-C, ICAM1, IFNA1, IFNA13, IGH, IKZF1, IL10, IL13, IL16, IL18R1, IL1B, IL6, IL6R, IL6ST, INAFM2, IRAK1, IRF3, IRF4,
IRF5, IRF8, LGALS1, LIF, LPAR2, LRPAP1, LRPPRC, LTA4H, MALT1, MDM2, MET, MIR106B, MPG, MRGPRF, MSC, MT-CO2, MUM1, MYC, NCAM1, NFE2L2, NFKB2, NLRP1, NOTCH1, NPM1, NR0B2,
NTRK1, OPN1SW, OSGIN1, PABPC1, PAEP, PAX5, PDLIM7, PML, POMC, POU2AF1, POU2F2, PRDM1, PRKCZ, PSIP1, PTGS2, PTPN6, PTPRC, RBFOX2, RBP4, RENBP, RTEL1, SDC1, SELPLG, SEMA6A, SESN2,
SLC12A9, SLC22A2, SMN1, SMN2, SPHK1, SPHK2, SSTR4, STAT3, STAT6, SUGP1, TCL1A, TCL1B, TGFBR2, TNF, TNFRSF10B, TNFRSF8, TP53, TRAF6, TRIM28, UCHL1, VDR, VEGFA, VKORC1, WWOX, XBP1,
XK, XRCC5
